# Myeloid cells in Liver

Organism: Homo sapiens
Source: Enrichr library Descartes Cell Types and Tissue 2021
Set type: marker genes of a cell type
Resource: https://descartes.brotmanbaty.org/bbi/human-gene-expression-during-development/

Genes (200):
LINC00970, CTSS, GPBAR1, BATF3, RAB39A, SCN1B, CSF1R, EPB41L3, MYO7B, CSF2RA, HK3, PLPP2, CCR1, TLDC2, CREG1, PLA2G7, CYBB, NABP1, IFI27, MS4A4E, SPIC, SUCNR1, MS4A14, LILRB3, RN7SL138P,
PDE1B, PILRA, OLFML2B, LIPA, C1QA, CALHM6, CTSB, CABP4, CPVL, PDK4, TNFRSF11A, MS4A7, FMN1, CXCR2P1, SLC15A3, SLC24A4, TBC1D30, SLC49A4, PDCD1LG2, SLC29A3, TNFAIP2, LILRA6, CXCL8, RGL3, SIRPB1,
CD68, AXL, C3AR1, IFIT3, ELF5, C1QB, SEZ6L, IL4I1, LILRB5, DMXL2, OSCAR, HMOX1, CFP, KCNMA1, NOD2, NDST3, LILRA1, CD300LF, ADGRE1, MSR1, SIGLEC9, CCDC170, PLBD1, CETP, P2RY6,
OTULINL, MAFB, SIGLEC14, C1orf162, LINC03122, IDO1, FPR3, SDC3, LILRB1, SLC37A2, AGBL4, FGL2, EYA2, DLEU7-AS1, VCAM1, HORMAD1, RAB31, CMKLR1, NLRC4, TBX1, LINC00977, CXCL10, CD163, CD1C, P2RY13,
MPEG1, VSIG4, SIGLEC7, ADAP2, CCR3, RASSF4, TPRG1, NCF2, GFRA2, NEXMIF, HLA-DQA1, NFAM1, FPR1, LHCGR, ME1, SIGLEC1, MCOLN1, PLA2G15, CFD, CLEC7A, TYROBP, FCAR, RGS1, FCGR2C, ADORA3,
PTPRO, RNASE6, CST3, FOLR2, SIRPB2, DHDH, UNC5A, LGMN, LILRB4, IGSF21, LILRA5, KCNAB1, MX2, FCGBP, MANCR, PHKA1, SAMHD1, IGSF6, TYMP, CLEC4F, CD163L1, FCN1, SCIMP, IL10RA, IFIT2,
TMEM86A, LILRB2, GAA, CD5L, CXCL9, C1QC, CD86, ADGRE4P, KCNK13, FUCA1, MS4A4A, TIMD4, RBM47, TLR5, TRIM36, CD80, EBI3, SIGLEC16, SMIM35, THEMIS2, NFKBIE, SIGLEC11, KCNJ10, RASGEF1C, TLX1,
SPSB4, DOCK8-AS1, CD209, OSBPL11, FGD2, TLR8, ITGAX, TIPE2, SIGLEC5, IFNGR1, MARCO, TMEM63C, RNF135, GPR137B, LRRC25, AGBL4-IT1, C9orf72, SEMA4A, MARCHF1, NAPSB, MERTK, SLC31A2, HRH1, FCGR3A, CARD14
